Curated Gene Ontology annotations of one organism
Evidence codes: ISS sequence or structural similarity

ATP hydrolysis activity (molecular function, GO:0016887)
- P20904 (Actin): enables, ISS

FAD binding (molecular function, GO:0071949)
- NITA (Nitrate reductase [NADH]): enables, ISS

GTPase activity (molecular function, GO:0003924)
- TUBA1 (Tubulin alpha-1/alpha-2 chain): enables, ISS

molybdenum ion binding (molecular function, GO:0030151)
- NITA: enables, ISS

phosphoglycerate kinase activity (molecular function, GO:0004618)
- PGK (Phosphoglycerate kinase, chloroplastic): enables, ISS

Organism: Volvox carteri
